Organism: Homo sapiens
Source: miEAA, GO Annotations indirect mature

microRNAs (573):
hsa-miR-196a-5p, hsa-miR-6867-5p, hsa-miR-511-3p, hsa-miR-4763-3p, hsa-miR-5695, hsa-miR-149-3p, hsa-miR-6720-5p, hsa-miR-3923, hsa-miR-1285-5p, hsa-miR-6771-5p, hsa-miR-548g-5p, hsa-miR-143-5p, hsa-miR-190a-3p, hsa-miR-1301-3p, hsa-miR-5011-3p, hsa-miR-5591-5p, hsa-miR-889-3p, hsa-miR-6866-5p, hsa-miR-19a-3p, hsa-miR-548p, hsa-miR-769-5p, hsa-miR-6769b-5p, hsa-miR-19b-3p, hsa-miR-6769a-5p, hsa-miR-4270,
hsa-miR-6127, hsa-miR-1304-3p, hsa-miR-30b-3p, hsa-miR-302b-3p, hsa-miR-758-3p, hsa-miR-6813-5p, hsa-miR-122b-5p, hsa-miR-5581-5p, hsa-miR-6747-3p, hsa-miR-7851-3p, hsa-miR-588, hsa-miR-6719-3p, hsa-miR-6789-5p, hsa-miR-4476, hsa-miR-137-3p, hsa-miR-4318, hsa-miR-7855-5p, hsa-miR-4454, hsa-miR-1915-3p, hsa-miR-6877-3p, hsa-miR-4749-3p, hsa-miR-6851-5p, hsa-miR-5011-5p, hsa-miR-498-5p, hsa-miR-6767-3p,
hsa-miR-4756-5p, hsa-miR-4736, hsa-miR-6819-5p, hsa-miR-3125, hsa-miR-520c-3p, hsa-miR-4649-5p, hsa-miR-6086, hsa-miR-186-5p, hsa-miR-548c-3p, hsa-miR-3672, hsa-miR-4724-3p, hsa-miR-30c-5p, hsa-miR-3689c, hsa-miR-6809-5p, hsa-miR-2276-3p, hsa-miR-6872-3p, hsa-miR-6799-5p, hsa-miR-548ae-3p, hsa-miR-541-3p, hsa-miR-4728-5p, hsa-miR-6802-3p, hsa-miR-5571-3p, hsa-miR-4290, hsa-miR-4747-3p, hsa-miR-6878-5p,
hsa-miR-1251-5p, hsa-miR-4766-3p, hsa-miR-21-5p, hsa-miR-124-3p, hsa-miR-6073, hsa-miR-197-3p, hsa-miR-3160-3p, hsa-miR-4701-5p, hsa-miR-940, hsa-miR-3689b-3p, hsa-miR-526b-3p, hsa-miR-26b-5p, hsa-let-7i-5p, hsa-miR-1-3p, hsa-miR-567, hsa-miR-25-3p, hsa-miR-4680-5p, hsa-miR-6894-5p, hsa-miR-519b-3p, hsa-miR-15a-5p, hsa-miR-297, hsa-miR-93-5p, hsa-miR-3200-3p, hsa-miR-7150, hsa-miR-142-3p,
hsa-miR-4272, hsa-miR-4499, hsa-miR-6791-3p, hsa-miR-6887-3p, hsa-miR-874-5p, hsa-miR-4690-3p, hsa-miR-6883-5p, hsa-miR-6815-5p, hsa-miR-6727-3p, hsa-miR-4675, hsa-miR-320a-3p, hsa-miR-22-3p, hsa-miR-6865-5p, hsa-miR-4722-5p, hsa-miR-2355-5p, hsa-miR-296-5p, hsa-miR-1224-3p, hsa-miR-302b-5p, hsa-miR-1321, hsa-miR-302d-3p, hsa-miR-224-5p, hsa-miR-93-3p, hsa-miR-4485-5p, hsa-miR-4667-3p, hsa-miR-6846-5p,
hsa-miR-580-5p, hsa-miR-1277-5p, hsa-let-7f-5p, hsa-miR-4739, hsa-miR-510-3p, hsa-miR-4709-3p, hsa-miR-125b-5p, hsa-miR-215-3p, hsa-miR-1295a, hsa-miR-362-3p, hsa-miR-329-5p, hsa-miR-6499-3p, hsa-miR-514b-5p, hsa-miR-656-3p, hsa-miR-4789-5p, hsa-miR-4268, hsa-miR-466, hsa-miR-4722-3p, hsa-miR-5701, hsa-miR-7974, hsa-miR-4321, hsa-miR-5089-5p, hsa-miR-6841-3p, hsa-miR-6779-5p, hsa-miR-6076,
hsa-miR-877-5p, hsa-miR-92b-3p, hsa-miR-99b-5p, hsa-miR-625-3p, hsa-miR-5003-3p, hsa-miR-371b-5p, hsa-miR-34b-5p, hsa-miR-6840-3p, hsa-let-7a-3p, hsa-miR-519c-3p, hsa-miR-4717-3p, hsa-miR-2681-5p, hsa-miR-4286, hsa-miR-3685, hsa-miR-6773-3p, hsa-miR-483-3p, hsa-miR-183-5p, hsa-miR-6812-5p, hsa-miR-4726-3p, hsa-miR-7975, hsa-miR-203a-5p, hsa-miR-550a-5p, hsa-miR-500a-5p, hsa-miR-558, hsa-miR-185-3p,
hsa-miR-3944-5p, hsa-miR-6081, hsa-miR-4694-3p, hsa-miR-766-5p, hsa-miR-4659b-5p, hsa-miR-590-3p, hsa-miR-331-3p, hsa-miR-4741, hsa-miR-7847-3p, hsa-miR-548f-5p, hsa-miR-548am-3p, hsa-miR-7106-5p, hsa-miR-583, hsa-miR-548aj-3p, hsa-miR-765, hsa-miR-296-3p, hsa-miR-548bb-3p, hsa-let-7b-3p, hsa-let-7e-5p, hsa-miR-6822-3p, hsa-miR-6085, hsa-miR-3691-3p, hsa-miR-144-3p, hsa-miR-4796-3p, hsa-miR-4666a-3p,
hsa-miR-4478, hsa-miR-4514, hsa-miR-619-5p, hsa-miR-34a-5p, hsa-let-7d-5p, hsa-miR-449c-5p, hsa-miR-4500, hsa-miR-7152-5p, hsa-miR-221-3p, hsa-miR-6778-3p, hsa-miR-5590-5p, hsa-miR-6847-5p, hsa-miR-17-5p, hsa-miR-106a-3p, hsa-miR-4740-3p, hsa-miR-373-5p, hsa-miR-3675-3p, hsa-miR-525-5p, hsa-miR-4524a-3p, hsa-miR-6729-5p, hsa-miR-1295b-3p, hsa-miR-564, hsa-miR-372-5p, hsa-miR-6784-3p, hsa-let-7b-5p,
hsa-miR-6827-5p, hsa-miR-98-5p, hsa-miR-663b, hsa-miR-423-5p, hsa-miR-6514-3p, hsa-miR-520d-3p, hsa-miR-1207-5p, hsa-miR-6788-5p, hsa-miR-6737-5p, hsa-miR-4425, hsa-miR-6824-5p, hsa-miR-515-5p, hsa-miR-548j-3p, hsa-miR-4283, hsa-miR-3609, hsa-miR-4692, hsa-miR-3650, hsa-miR-1909-3p, hsa-miR-3617-3p, hsa-miR-3155a, hsa-miR-486-3p, hsa-miR-3916, hsa-miR-615-3p, hsa-miR-6819-3p, hsa-miR-616-5p,
hsa-miR-302c-3p, hsa-let-7f-1-3p, hsa-miR-7157-5p, hsa-miR-195-5p, hsa-miR-633, hsa-miR-6820-5p, hsa-miR-3184-5p, hsa-miR-6780a-5p, hsa-miR-324-3p, hsa-miR-7108-5p, hsa-miR-6747-5p, hsa-miR-608, hsa-miR-885-5p, hsa-miR-519e-5p, hsa-miR-548ah-3p, hsa-miR-216b-5p, hsa-miR-1260a, hsa-miR-20a-5p, hsa-miR-1226-3p, hsa-miR-4659a-5p, hsa-miR-6731-5p, hsa-miR-125a-3p, hsa-miR-4294, hsa-miR-3148, hsa-miR-7703,
hsa-miR-6130, hsa-miR-6849-3p, hsa-miR-1324, hsa-miR-5699-5p, hsa-miR-6726-5p, hsa-miR-4423-3p, hsa-miR-384, hsa-miR-18a-5p, hsa-miR-6754-5p, hsa-miR-5197-5p, hsa-miR-125b-2-3p, hsa-miR-671-5p, hsa-miR-6502-5p, hsa-miR-6799-3p, hsa-miR-503-5p, hsa-miR-222-3p, hsa-miR-1260b, hsa-miR-7978, hsa-miR-128-3p, hsa-miR-2682-5p, hsa-miR-30c-2-3p, hsa-miR-8085, hsa-miR-921, hsa-miR-4494, hsa-miR-6853-5p,
hsa-miR-6797-3p, hsa-miR-4758-3p, hsa-miR-4651, hsa-miR-6817-3p, hsa-miR-1279, hsa-miR-198, hsa-miR-215-5p, hsa-miR-185-5p, hsa-miR-4748, hsa-miR-3190-5p, hsa-miR-6871-5p, hsa-miR-6729-3p, hsa-miR-6129, hsa-miR-5704, hsa-miR-4684-5p, hsa-miR-548s, hsa-miR-8055, hsa-miR-302e, hsa-miR-539-5p, hsa-miR-520e-3p, hsa-miR-3622a-5p, hsa-miR-3173-3p, hsa-miR-3926, hsa-miR-3928-3p, hsa-miR-1827,
hsa-miR-328-3p, hsa-miR-6813-3p, hsa-miR-6811-3p, hsa-miR-548ah-5p, hsa-miR-6829-3p, hsa-miR-3925-3p, hsa-miR-885-3p, hsa-miR-5580-3p, hsa-miR-3185, hsa-miR-3156-3p, hsa-miR-212-5p, hsa-miR-4458, hsa-miR-1296-5p, hsa-miR-381-3p, hsa-miR-5702, hsa-miR-4464, hsa-miR-4520-2-3p, hsa-miR-3155b, hsa-miR-7-5p, hsa-miR-501-3p, hsa-miR-4311, hsa-miR-4638-5p, hsa-miR-6764-5p, hsa-miR-216a-3p, hsa-miR-654-5p,
hsa-miR-520b-3p, hsa-miR-6855-3p, hsa-miR-107, hsa-miR-1228-3p, hsa-miR-519d-5p, hsa-miR-129-5p, hsa-miR-1236-3p, hsa-miR-4664-5p, hsa-miR-744-5p, hsa-miR-1976, hsa-miR-5588-5p, hsa-miR-409-3p, hsa-miR-3613-3p, hsa-miR-4537, hsa-miR-548aq-3p, hsa-miR-4487, hsa-miR-3149, hsa-miR-218-5p, hsa-let-7a-5p, hsa-miR-6859-5p, hsa-miR-92a-2-5p, hsa-miR-6805-5p, hsa-miR-571, hsa-miR-6090, hsa-miR-302a-3p,
hsa-miR-6847-3p, hsa-miR-373-3p, hsa-miR-660-3p, hsa-miR-4301, hsa-miR-4676-5p, hsa-miR-448, hsa-miR-145-5p, hsa-miR-1206, hsa-miR-1301-5p, hsa-miR-7977, hsa-miR-6769a-3p, hsa-miR-6790-3p, hsa-miR-4533, hsa-miR-6783-5p, hsa-miR-484, hsa-miR-138-5p, hsa-miR-1185-1-3p, hsa-miR-92a-1-5p, hsa-miR-6873-5p, hsa-miR-378a-5p, hsa-miR-6891-5p, hsa-miR-4284, hsa-miR-122-3p, hsa-miR-4513, hsa-miR-7112-5p,
hsa-miR-3189-5p, hsa-miR-1185-2-3p, hsa-miR-26a-5p, hsa-miR-4279, hsa-miR-367-3p, hsa-miR-223-5p, hsa-miR-3929, hsa-miR-592, hsa-miR-16-5p, hsa-miR-4643, hsa-miR-6893-5p, hsa-miR-335-5p, hsa-miR-30c-1-3p, hsa-miR-3611, hsa-miR-96-5p, hsa-miR-3192-5p, hsa-miR-887-5p, hsa-miR-766-3p, hsa-miR-103a-3p, hsa-miR-6516-5p, hsa-miR-4693-5p, hsa-miR-3689d, hsa-miR-520a-5p, hsa-miR-891a-3p, hsa-miR-1303,
hsa-miR-15b-5p, hsa-miR-550a-3-5p, hsa-miR-147b-3p, hsa-miR-6782-3p, hsa-miR-888-3p, hsa-miR-5690, hsa-miR-4257, hsa-miR-548ac, hsa-miR-4520-3p, hsa-miR-4297, hsa-miR-377-5p, hsa-miR-4441, hsa-miR-423-3p, hsa-miR-4639-3p, hsa-miR-548x-5p, hsa-miR-188-3p, hsa-miR-920, hsa-miR-24-3p, hsa-miR-1297, hsa-miR-4300, hsa-miR-4786-5p, hsa-miR-6771-3p, hsa-miR-5582-5p, hsa-miR-214-5p, hsa-miR-4712-5p,
hsa-miR-3605-3p, hsa-miR-6741-3p, hsa-miR-193b-3p, hsa-miR-1273h-5p, hsa-miR-372-3p, hsa-miR-759, hsa-miR-7154-3p, hsa-miR-1265, hsa-miR-486-5p, hsa-miR-7854-3p, hsa-miR-3664-5p, hsa-miR-499b-5p, hsa-miR-3173-5p, hsa-miR-4735-5p, hsa-miR-575, hsa-miR-517-5p, hsa-let-7c-5p, hsa-miR-329-3p, hsa-miR-1271-3p, hsa-miR-3667-5p, hsa-miR-548z, hsa-miR-6742-5p, hsa-miR-4641, hsa-miR-519a-3p, hsa-miR-1281,
hsa-miR-4720-5p, hsa-miR-31-5p, hsa-miR-6722-3p, hsa-miR-4325, hsa-miR-3622b-5p, hsa-miR-342-5p, hsa-miR-6133, hsa-miR-3689a-3p, hsa-miR-4789-3p, hsa-miR-3681-3p, hsa-miR-20b-5p, hsa-miR-192-5p, hsa-miR-4510, hsa-miR-3174, hsa-miR-1973, hsa-miR-628-3p, hsa-miR-3667-3p, hsa-miR-5685, hsa-miR-519d-3p, hsa-miR-490-3p, hsa-miR-1233-3p, hsa-miR-4495, hsa-miR-877-3p, hsa-miR-4267, hsa-miR-5700,
hsa-miR-1914-5p, hsa-miR-4799-3p, hsa-miR-219a-1-3p, hsa-miR-6785-5p, hsa-miR-23b-3p, hsa-miR-892a, hsa-miR-203a-3p, hsa-miR-6821-3p, hsa-miR-770-5p, hsa-miR-98-3p, hsa-miR-548x-3p, hsa-miR-363-3p, hsa-miR-106a-5p, hsa-miR-764, hsa-miR-92a-3p, hsa-miR-6864-3p, hsa-miR-302d-5p, hsa-miR-4666b, hsa-miR-6779-3p, hsa-miR-6077, hsa-miR-18a-3p, hsa-miR-548h-3p, hsa-miR-6506-5p, hsa-miR-520a-3p, hsa-miR-455-3p,
hsa-miR-4278, hsa-miR-6746-5p, hsa-miR-4779, hsa-miR-6165, hsa-miR-6890-3p, hsa-miR-3140-3p, hsa-miR-6721-5p, hsa-miR-493-3p, hsa-miR-6512-3p, hsa-miR-548aj-5p, hsa-miR-6862-3p, hsa-miR-371a-5p, hsa-miR-210-3p, hsa-let-7g-5p, hsa-miR-4710, hsa-miR-6832-3p, hsa-miR-300, hsa-miR-1180-3p, hsa-miR-548d-3p, hsa-miR-196b-5p, hsa-miR-939-5p, hsa-miR-3605-5p, hsa-miR-147a, hsa-miR-6876-5p, hsa-miR-1184,
hsa-miR-1252-5p, hsa-let-7f-2-3p, hsa-miR-6794-3p, hsa-miR-1343-5p, hsa-miR-183-3p, hsa-miR-4310, hsa-miR-500b-3p, hsa-miR-625-5p, hsa-miR-4323, hsa-miR-31-3p, hsa-miR-5197-3p, hsa-miR-106b-5p, hsa-miR-513c-5p, hsa-miR-3163, hsa-miR-32-5p, hsa-miR-6808-5p, hsa-miR-597-5p, hsa-miR-6848-5p, hsa-miR-6858-3p, hsa-miR-3934-5p, hsa-miR-508-5p, hsa-miR-155-5p, hsa-miR-4775

microRNA set: DNA unwinding involved in DNA replication (GO:0006268)
